# oligopeptide export from mitochondrion

Organism: Candida albicans SC5314
Source: Gene Ontology annotations
Aspect: biological process
Evidence codes: IBA biological aspect of ancestor

The process in which an oligopeptide is transported out of the mitochondrial matrix. Oligopeptides are molecules that contain a small number (2 to 20) of amino-acid residues connected by peptide linkages.

Genes annotated directly (2):
- MDL1 (ATP-binding cassette permease): involved in, IBA
- MDL2 (Mdl2p): involved in, IBA

Identifier: GO:0090374
Parent terms: is a oligopeptide transmembrane transport
